Organism: Mus musculus
Source: miEAA, miRPathDB GO Biological process mature

microRNAs (7):
mmu-miR-369-5p mmu-miR-206-3p mmu-miR-135b-5p mmu-miR-450a-5p mmu-miR-133b-3p mmu-miR-1932 mmu-miR-713

microRNA set: regulation of transcription DNA-templated
